Organism: Homo sapiens
Source: miEAA, GO Annotations indirect mature

microRNAs (28):
- hsa-let-7i-5p
- hsa-miR-130b-5p
- hsa-miR-181a-5p
- hsa-miR-181b-5p
- hsa-miR-181c-5p
- hsa-miR-181d-5p
- hsa-miR-3606-3p
- hsa-miR-4262
- hsa-miR-4272
- hsa-miR-4659a-3p
- hsa-miR-4659b-3p
- hsa-miR-4753-3p
- hsa-miR-4768-5p
- hsa-miR-4778-3p
- hsa-miR-513a-3p
- hsa-miR-513c-3p
- hsa-miR-543
- hsa-miR-548at-5p
- hsa-miR-627-3p
- hsa-miR-6809-3p
- hsa-miR-6817-3p
- hsa-miR-6833-3p
- hsa-miR-6873-3p
- hsa-miR-6875-3p
- hsa-miR-7109-3p
- hsa-miR-7110-3p
- hsa-miR-9-3p
- hsa-miR-942-5p

microRNA set: noradrenergic neuron development (GO:0003358)
